histone deacetylase activity, NAD-dependent
Candida albicans SC5314, Gene Ontology annotations

Catalysis of the reaction: N(6)-acetyl-L-lysyl-[histone] + NAD+ + H2O = L-lysyl-[protein] + 2''-O-acetyl-ADP-D-ribose + nicotinamide. This reaction transfers an acetyl group from a histone to NAD, producing nicotinamide.

Identifier: GO:0017136
Synonyms: NAD-dependent histone deacetylase activity; NAD-dependent histone lysine deacetylase activity
Parent terms: is a histone deacetylase activity; is a NAD-dependent protein lysine deacetylase activity
Child terms with annotated genes: histone H3K14 deacetylase activity, NAD-dependent (2); histone H3K9 deacetylase activity, NAD-dependent (2); histone H4K16 deacetylase activity, NAD-dependent (2)
Aspect: molecular function
Evidence codes: IBA biological aspect of ancestor; IDA direct assay

Genes annotated directly (3):
- HST2 (histone deacetylase): enables, IBA
- HST3 (NAD-dependent histone deacetylase): enables, IBA
- CAALFM_C102740CA (uncharacterized protein): enables, IBA

Shown not to apply (1):
- HOS2 (histone deacetylase): enables, IDA PMID:25110576

Further genes annotated to more specific terms (2):
HST1, SIR2
